Organism: Mus musculus
Source: miEAA, miRWalk GO mature

microRNAs (25):
- mmu-miR-19b-3p
- mmu-miR-136-5p
- mmu-miR-7b-5p
- mmu-let-7b-5p
- mmu-miR-124-3p
- mmu-miR-149-5p
- mmu-miR-15a-5p
- mmu-miR-26a-5p
- mmu-miR-340-5p
- mmu-miR-297a-5p
- mmu-miR-190a-5p
- mmu-miR-30e-5p
- mmu-miR-541-5p
- mmu-miR-362-5p
- mmu-miR-324-3p
- mmu-miR-17-5p
- mmu-miR-503-5p
- mmu-miR-181a-5p
- mmu-miR-425-5p
- mmu-miR-758-3p
- mmu-miR-301b-3p
- mmu-miR-24-3p
- mmu-miR-34b-5p
- mmu-miR-223-3p
- mmu-miR-9-5p

microRNA set: GO0043195 terminal button
